Kinase: ATR (ATR checkpoint kinase)
Organism: Homo sapiens
Source: KEA3, PhosphoSitePlus 2021 library
Content: substrates from PhosphoSitePlus

Substrates (70):
FANCA, APBB1, CHEK2, MDM2, XPA, MDC1, CEP164, WDHD1, ATRIP, DCLRE1C, PELP1, BRCA1, EWSR1, CDKN2A, VCP, CCDC82, UIMC1, POLH, MARCKSL1, CNOT2, MCM3, RAD17, IRS1, AKAP12, RBBP8,
MCC, E2F1, SIAH1, CUX1, GPS1, TP53BP1, TP53, RPA2, MCPH1, NPM1, ZDHHC13, FANCD2, XRCC2, SP1, ZSCAN5A, SMC1A, FARSA, SMARCC2, DAXX, BLM, SMARCAL1, BORA, ATR, PHF14, CHEK1,
DBF4, CREB1, SUGP2, CCAR2, RASSF1, NBN, WRN, FANCI, ATM, FANCM, PRKDC, XRCC3, KMT2A, HUWE1, TUT1, CHTF18, SUN2, MCM2, GINS2, DCK
